# small GTPase-mediated signal transduction

Organism: Candida dubliniensis CD36
Source: Gene Ontology annotations
Aspect: biological process
Evidence codes: IEA electronic annotation

An intracellular signaling cassette in which a small monomeric GTPase relays a signal.

Genes annotated directly: acts upstream of or within, IEA (15):
BEM2, BUD5, CD36_00840, CD36_33090, CDC42, CRL1, CSC25, DCK1, DCK2, GDI1, LTE1, MRS6, RAC1, RHO2, RHO3

Further genes annotated to more specific terms (10):
- DBF2 (serine/threonine-protein kinase)
- CDC15 (serine/threonine protein kinase)
- CD36_01680 (uncharacterized protein)
- TEM1 (Ras family GTPase)
- CD36_13000 (uncharacterized protein)
- RAS1 (Ras family GTPase)
- CD36_87040 (uncharacterized protein)
- CD36_72430 (Ran guanyl-nucleotide exchange factor)
- CD36_61600 (uncharacterized protein)
- IRA2 (Ras GTPase activating protein)

Identifier: GO:0007264
Synonyms: small GTPase mediated signal transduction
Parent terms: is a intracellular signaling cassette
Child terms with annotated genes: Ras protein signal transduction (2); Rho protein signal transduction (3); septation initiation signaling (4); Ran protein signal transduction (1)
